E2F transcription factor network
Homo sapiens, Harmonizome dataset PID Pathways

Link: http://public.ndexbio.org/#/network/bb4d0fd3-6191-11e5-8ac5-06603eb7f303
Set type: pathway
Association: protein-pathway associations from curated pathways
Measurement: association by literature curation

Genes (72):
APAF1, ATM, BRCA1, CASP7, CBX5, CCNA2, CCND3, CCNE1, CCNE2, CDC25A, CDC6, CDK1, CDK2, CDKN1A, CDKN1B, CDKN2C, CEBPA, CES1, CES2, CES3, CES4A, CES5A, CREBBP, DHFR, E2F1,
E2F2, E2F3, E2F4, E2F5, E2F6, E2F7, EP300, HBP1, HDAC1, HIC1, KAT2A, KAT2B, MCL1, MCM3, MYBL2, MYC, ORC1, PLAU, POLA1, PRMT5, RANBP1, RB1, RBBP4, RBBP8, RBL1,
RBL2, RRM1, RRM2, RYBP, SERPINE1, SIRT1, SMARCA2, SP1, SULT2A1, TFDP1, TFDP2, TFE3, TK1, TOPBP1, TP73, TRIM28, TRRAP, TYMS, UXT, WASF1, XRCC1, YY1
